Organism: Homo sapiens
Source: DSigDB
Evidence: PubChem bioassay activity

Targets (3):
- NR3C1 (nuclear receptor subfamily 3 group C member 1): Potency 7.5624 uM
- ESR1 (estrogen receptor 1): Potency 0.3758 uM; Potency 0.9521 uM; Ratio Potency (uM) 1.89773 uM
- AR (androgen receptor): Potency 9.4392 uM; Ratio Potency (uM) 12.9418 uM; Potency 13.4481 uM

Compound: allylestrenol
